restrictive dermopathy
Xenopus tropicalis, Alliance of Genome Resources disease annotations

A skin disease characterized by thin, tightly adherent translucent skin with erosions at flexure sites, superficial vessels, typical facial dysmorphism, and generalized joint ankylosis. Prenatal signs may include intrauterine growth retardation, reduced fetal movements, polyhydramnios, and premature rupture of the membranes. Most infants die within the first week of life.

Identifier: DOID:0060762
Synonyms: fetal hypokinesia sequence due to restrictive dermopathy; hyperkeratosis-contracture syndrome; infantile restrictive dermopathy; lethal restrictive dermopathy; lethal tight skin contracture syndrome; tight skin contracture syndrome
Parent terms: is a Skin Abnormalities; is a Laminopathies; is a Contracture
Child terms with annotated genes: restrictive dermopathy 1 (1); restrictive dermopathy 2 (1)
Evidence codes: IEA electronic annotation

Associated genes (3):
- fst (follistatin): implicated via orthology, IEA based on Fst (Mmu)
- zmpste24 (zinc metallopeptidase STE24): implicated via orthology, IEA based on STE24 (Sce), ZMPSTE24 (Hsa)
- slc27a4 (solute carrier family 27 member 4): implicated via orthology, IEA based on Slc27a4 (Mmu)

Further genes annotated to more specific terms (1):
- lmna (lamin A/C)
